Gene set: ARHGEF6
Species: Homo sapiens
Database: Harmonizome dataset Pathway Commons Protein-Protein Interactions
Description: Rac/Cdc42 guanine nucleotide exchange factor (GEF) 6. Rho GTPases play a fundamental role in numerous cellular processes that are initiated by extracellular stimuli that work through G protein coupled receptors. The encoded protein belongs to a family of cytoplasmic proteins that activate the Ras-like family of Rho proteins by exchanging bound GDP for GTP. It may form a complex with G proteins and stimulate Rho-dependent signals. This protein is activated by PI3-kinase. Mutations in this gene can cause X-chromosomal non-specific mental retardation. [provided by RefSeq, Jul 2008] (NCBI Entrez Gene Database, 9459)
Link: http://www.ncbi.nlm.nih.gov/gene/9459
Set type: interacting protein
Association: protein-protein associations from low-throughput or high-throughput protein-protein interaction data
Measurement: association by data aggregation

Genes (357):
DGKZ, SPIN3, P4HB, JUP, TMEM108, ARHGEF12, CTNNA1, HNRNPH1, SDHA, RBM10, DYRK1B, WDR26, CAMK2G, ABLIM3, CALM1, ACTC1, SNRPD1, CTNNB1, SCYL2, NAP1L1, HNRNPF, RPL35A, NOP2, HTATSF1, TTC7A,
GTF3C2, DDX1, CAPN1, ILK, MOB1A, ACTBL2, H2BC17, CTTN, RPL30, BMPR1B, LMNB2, TUBB2A, SF3B2, LBR, EPHB2, RPLP1, PKLR, POTEKP, HNRNPH2, CDK13, SPIN1, RHOV, RPL15, LSR, POLR1C,
RAC3, AHNAK, PRKCD, STK38, RSRC2, ADAM15, DCD, UBB, MAP3K14, RAC1, DDX3X, MDM2, ALG3, RPS7, CAPZA2, MCM2, MCM6, PPIA, DGKE, ERH, CENPF, ARHGEF11, AP2B1, AP2A1, SDAD1,
RPL18, RBM14, WEE1, BUD13, EXOSC9, ARHGAP21, SAG, YBX3, ARRB2, FBXO28, AKT1, SPINDOC, TUBA8, UTP18, PPP1R12A, PAK2, MAPK1, MYH10, H1-2, BOLA2, HNRNPD, CAPZA1, ST6GAL2, ACTB, PPAN,
HNRNPR, RPL35, HNRNPU, VCP, PTBP1, BSN, PKP2, RHOB, NONO, SDC3, AP2A2, USP39, CSNK1A1L, CDK7, PARVG, GPRASP2, RPL12, DHX15, TRPV4, SF3B1, PRPF3, MAP1B, TMOD3, ZNF185, SH3GL3,
ZC3H18, ARHGEF7, LMNB1, XRN2, ARPC5L, NOP56, HSPA1B, RHOJ, CLTB, RPL7, RHOT2, TUBB3, H1-10, EEF1A1, CDC42, LEO1, SPTAN1, SMAD2, SRRM2, LARP7, RPS19, RPLP2, AFDN, HNRNPA0, CPNE1,
YWHAE, TRIM28, SMAD1, NUP88, NSUN2, DTX3L, SERBP1, NCK2, RHOG, SRPK2, RPL22, RPN2, PAK5, HNRNPA1, ACTG2, MAP3K1, CDK4, NOP10, NAA10, LZTS2, TUBA4A, CSNK2A1, RHOD, SPTBN1, GAPDH,
AP3B2, CLTA, TAB1, RPL36, HDAC2, SF3B3, NOLC1, ANXA2, FBL, RHOBTB1, MYL6, H2AX, DDX21, CUL5, HSPA6, H2AC21, PRP4K, HNRNPM, XRCC6, ARHGAP17, FLNA, G3BP2, YBX1, TMPO, PABPC4,
RPS3A, EFTUD2, PRKDC, RHOH, RPL6, ALYREF, PABPC3, NUCLEOLIN, MARVELD2, PRMT1, HNRNPC, WDR77, RHOF, HSP90AB1, RPL7A, GFPT1, YWHAG, PAK1, LYN, RHOT1, RBM39, RGS7, DDX5, SH2D1A, RAB11FIP5,
TUBB4B, RHOU, MCM3, RPL19, EEF1A2, MATR3, PIK3C2A, PAK3, PPM1A, DYNC1H1, POLR2E, ILF3, LMNA, DKC1, SIPA1L1, SFPQ, CTNND1, POLR1A, JCAD, MYO1C, CILK1, MYOCD, VPS35, CDK3, YWHAQ,
IGF2BP1, CAMK2D, POLR1F, PLEC, DDX51, KPNB1, ZNF580, YWHAB, KCNAB1, EEF2, XRCC5, YWHAH, RHOA, HSPA5, SNTB2, ARRB1, UBR5, HSP90AA1, MCM4, SNW1, PDE4D, COPRS, VIM, DBN1, HSPA1L,
NKTR, S100A9, RHOBTB2, NPM1, RPL28, PFKFB3, RPS8, PARVB, RPS17, TUBA3C, CLNS1A, BCLAF1, ZRANB2, UBC, RHOC, RANGAP1, RPLP0, FASN, EPB41L3, RPL14, WDR43, EIF4B, SNRPD2, RPS13, RPS6,
TUBB4A, CTPS1, CAPNS1, LIMA1, LRP11, RPS3, PKP3, RPL21, POLR1B, PKM, TUBA1A, PPM1B, RPS4X, MCM7, EIF2AK4, GSN, ARR3, AP3D1, TGFBR2, C1QBP, PHKA2, RPL3, GIT1, HSPA8, RPL26,
UBA52, CLIC1, HNRNPK, RPL4, RPL31, PRMT5, PPP2R1A, CCT6A, RHOQ, LAD1, TGFBR1, RPL11, MYH9, THRAP3, PABPC1, MAP3K7, CFL1, FIP1L1, IQSEC1, STAT1, H1-1, TUBA1C, ADD3, STT3B, CSN2,
SMAD3, HACD3, TCOF1, CHUK, RPA1, RAC2, MIOS
